Set: Human alphaherpesvirus 1 DNA polymerase catalytic subunit (gene: UL30)
Species: Homo sapiens
Database: Enrichr library Virus-Host PPI P-HIPSTer 2020
Set type: human proteins that interact, or are predicted to interact, with a virus or viral protein
Resource: http://phipster.org/

Genes (10):
- CDK2 (cyclin dependent kinase 2)
- ERI1 (exoribonuclease 1)
- RB1 (RB transcriptional corepressor 1)
- SFN (stratifin)
- YWHAB (tyrosine 3-monooxygenase/tryptophan 5-monooxygenase activation protein beta)
- YWHAE (tyrosine 3-monooxygenase/tryptophan 5-monooxygenase activation protein epsilon)
- YWHAG (tyrosine 3-monooxygenase/tryptophan 5-monooxygenase activation protein gamma)
- YWHAH (tyrosine 3-monooxygenase/tryptophan 5-monooxygenase activation protein eta)
- YWHAQ (tyrosine 3-monooxygenase/tryptophan 5-monooxygenase activation protein theta)
- YWHAZ (tyrosine 3-monooxygenase/tryptophan 5-monooxygenase activation protein zeta)
